Organism: Gallus gallus
Source: Gene Ontology annotations
Aspect: biological process
Evidence codes: IEA electronic annotation

Genes annotated directly (1):
- RUFY4 (RUN and FYVE domain containing 4): involved in, IEA

GO term: positive regulation of retrograde axon cargo transport
Any process that activates or increases the frequency, rate or extent of retrograde axon cargo transport.
Identifier: GO:2001019
Synonyms: positive regulation of retrograde axonal transport
Parent terms: is a positive regulation of intracellular transport; is a regulation of retrograde axon cargo transport
Regulates: positively regulates retrograde axonal transport
